# Adult Liver Carcinoma

Organism: Homo sapiens
Source: Enrichr library DisGeNET
Set type: genes associated with a disease
Resource: https://www.disgenet.org

Genes (64):
- AFP (alpha fetoprotein)
- AQP5 (aquaporin 5)
- ARID1A (AT-rich interaction domain 1A)
- CAV1 (caveolin 1)
- CELF1 (CUGBP Elav-like family member 1)
- CLIP1 (CAP-Gly domain containing linker protein 1)
- CLIP2 (CAP-Gly domain containing linker protein 2)
- CTCFL (CCCTC-binding factor like)
- DNAJB1 (DnaJ heat shock protein family (Hsp40) member B1)
- FER (FER tyrosine kinase)
- FGR (FGR proto-oncogene, Src family tyrosine kinase)
- FOXM1 (forkhead box M1)
- GATA4 (GATA binding protein 4)
- GDF15 (growth differentiation factor 15)
- GPC3 (glypican 3)
- GSTK1 (glutathione S-transferase kappa 1)
- HAGLR (HOXD antisense growth-associated long non-coding RNA)
- HMGA2 (high mobility group AT-hook 2)
- HNF1A (HNF1 homeobox A)
- HNF4A (hepatocyte nuclear factor 4 alpha)
- HPGDS (hematopoietic prostaglandin D synthase)
- HYCC1 (hyccin PI4KA lipid kinase complex subunit 1)
- IFT88 (intraflagellar transport 88)
- JCAD (junctional cadherin 5 associated)
- KDM4A (lysine demethylase 4A)
- LGALS3BP (galectin 3 binding protein)
- MAN2A1 (mannosidase alpha class 2A member 1)
- MBD2 (methyl-CpG binding domain protein 2)
- MIR122 (microRNA 122)
- MIR1247 (microRNA 1247)
- MIR15A (microRNA 15a)
- MIR196A1 (microRNA 196a-1)
- MIR214 (microRNA 214)
- MIR216B (microRNA 216b)
- MIR449A (microRNA 449a)
- MIR608 (microRNA 608)
- MIR935 (microRNA 935)
- MIRLET7B (microRNA let-7b)
- MYC (MYC proto-oncogene, bHLH transcription factor)
- NCOA2 (nuclear receptor coactivator 2)
- NF2 (NF2, moesin-ezrin-radixin like (MERLIN) tumor suppressor)
- OGT (O-linked N-acetylglucosamine (GlcNAc) transferase)
- PHB1 (prohibitin 1)
- PNO1 (partner of NOB1 homolog)
- POMC (proopiomelanocortin)
- POU5F1 (POU class 5 homeobox 1)
- PTBP1 (polypyrimidine tract binding protein 1)
- PTEN (phosphatase and tensin homolog)
- RBMS3 (RNA binding motif single stranded interacting protein 3)
- RIOX2 (ribosomal oxygenase 2)
- SIRT1 (sirtuin 1)
- SLCO6A1 (solute carrier organic anion transporter family member 6A1)
- SPZ1 (spermatogenic leucine zipper 1)
- SRRM2 (serine/arginine repetitive matrix 2)
- STAT3 (signal transducer and activator of transcription 3)
- TRIM3 (tripartite motif containing 3)
- TWIST1 (twist family bHLH transcription factor 1)
- UGT2B7 (UDP glucuronosyltransferase family 2 member B7)
- VRK1 (VRK serine/threonine kinase 1)
- VRK3 (VRK serine/threonine kinase 3)
- WNT3A (Wnt family member 3A)
- YAP1 (Yes1 associated transcriptional regulator)
- YOD1 (YOD1 deubiquitinase)
- YY1AP1 (YY1 associated protein 1)
